Organism: Gallus gallus
Source: Gene Ontology annotations
Aspect: biological process
Evidence codes: IEA electronic annotation

Genes annotated directly (2):
- NPC1 (NPC intracellular cholesterol transporter 1): involved in, IEA
- PPT1 (palmitoyl-protein thioesterase 1): involved in, IEA

Further genes annotated to more specific terms (10):
APOA1BP, CAV1, CAV2, CAV3, EMP2, FA2H, ILK, PACSIN2, PTPRC, RFTN1

GO term: membrane raft organization
A process that is carried out at the cellular level which results in the assembly, arrangement of constituent parts, or disassembly of membrane rafts, small (10-200 nm), heterogeneous, highly dynamic, sterol- and sphingolipid-enriched membrane domains that compartmentalize cellular processes.
Identifier: GO:0031579
Synonyms: lipid raft organization; membrane raft organisation
Parent terms: is a membrane organization
Child terms with annotated genes: membrane raft assembly (7); membrane raft distribution (2); plasma membrane raft organization (7)
